# frontotemporal dementia

Organism: Homo sapiens
Source: DISEASES (Jensen lab), knowledge channel; confidence from 1 to 5

A dementia characterized by progressive neuronal loss predominantly involving the frontal and/or temporal lobes of the brain resulting in a gradual and progressive decline in behavior or language.

Genes annotated directly (3):
- CHMP2B (charged multivesicular body protein 2B): confidence 5, MedlinePlus
- GRN (granulin precursor): confidence 5, MedlinePlus
- MAPT (microtubule associated protein tau): confidence 4, AmyCo | confidence 5, MedlinePlus

Further genes annotated to more specific terms (3):
- VCP (valosin containing protein)
- HNRNPA2B1 (heterogeneous nuclear ribonucleoprotein A2/B1)
- HNRNPA1 (heterogeneous nuclear ribonucleoprotein A1)

Identifier: DOID:9255
Synonyms: DDPAC; disinhibition dementia parkinsonism amyotrophy complex; Disinhibition Dementia Parkinsonism Amytrophy Complex; Familial Pick's Disease; Familial Pick Disease; FLDEM
Parent terms: is a basal ganglia disease; is a Frontotemporal Lobar Degeneration
Child terms with annotated genes: inclusion body myopathy with Paget disease of bone and frontotemporal dementia (3); Pick's disease (1); Frontotemporal Dementia and/or Amyotrophic Lateral Sclerosis (1)
